GO term: D-sorbitol catabolic process
Species: Canis lupus familiaris
Database: Gene Ontology annotations
Description: The chemical reactions and pathways resulting in the breakdown of sorbitol (D-glucitol), one of the ten stereoisomeric hexitols. It can be derived from glucose by reduction of the aldehyde group.
Identifier: GO:0006062
Synonyms: sorbitol breakdown; sorbitol catabolism; sorbitol degradation
Parent terms: is a D-sorbitol metabolic process; is a hexitol catabolic process
Aspect: biological process
Evidence codes: IBA biological aspect of ancestor; IEA electronic annotation

Genes annotated directly (1):
- SORD (sorbitol dehydrogenase): involved in, IBA; IEA
